Organism: Homo sapiens
Source: miEAA, GO Annotations indirect mature

microRNAs (114):
- hsa-miR-10a-5p
- hsa-miR-10b-5p
- hsa-miR-1207-5p
- hsa-miR-122-5p
- hsa-miR-1228-3p
- hsa-miR-1236-3p
- hsa-miR-124-3p
- hsa-miR-125b-5p
- hsa-miR-1267
- hsa-miR-1307-3p
- hsa-miR-143-5p
- hsa-miR-146b-5p
- hsa-miR-1827
- hsa-miR-183-5p
- hsa-miR-1909-3p
- hsa-miR-203a-3p
- hsa-miR-2114-5p
- hsa-miR-2115-3p
- hsa-miR-218-5p
- hsa-miR-2278
- hsa-miR-24-3p
- hsa-miR-2467-5p
- hsa-miR-26b-5p
- hsa-miR-3065-3p
- hsa-miR-30a-5p
- hsa-miR-3133
- hsa-miR-3157-5p
- hsa-miR-3188
- hsa-miR-320e
- hsa-miR-339-5p
- hsa-miR-342-3p
- hsa-miR-34a-5p
- hsa-miR-34c-5p
- hsa-miR-3609
- hsa-miR-3620-3p
- hsa-miR-3650
- hsa-miR-3664-3p
- hsa-miR-367-5p
- hsa-miR-3688-5p
- hsa-miR-3689d
- hsa-miR-382-5p
- hsa-miR-3929
- hsa-miR-3975
- hsa-miR-4284
- hsa-miR-4310
- hsa-miR-4316
- hsa-miR-4423-5p
- hsa-miR-4463
- hsa-miR-4468
- hsa-miR-4474-3p
- hsa-miR-4476
- hsa-miR-4478
- hsa-miR-4494
- hsa-miR-449a
- hsa-miR-449b-5p
- hsa-miR-449c-5p
- hsa-miR-4511
- hsa-miR-4638-5p
- hsa-miR-4649-3p
- hsa-miR-4691-3p
- hsa-miR-4695-3p
- hsa-miR-4711-5p
- hsa-miR-4727-5p
- hsa-miR-4738-3p
- hsa-miR-4755-3p
- hsa-miR-4763-3p
- hsa-miR-4769-3p
- hsa-miR-484
- hsa-miR-485-5p
- hsa-miR-5001-3p
- hsa-miR-504-3p
- hsa-miR-5197-3p
- hsa-miR-544a
- hsa-miR-548ah-5p
- hsa-miR-548au-3p
- hsa-miR-548av-3p
- hsa-miR-548az-5p
- hsa-miR-548q
- hsa-miR-548t-5p
- hsa-miR-5582-5p
- hsa-miR-5588-3p
- hsa-miR-5690
- hsa-miR-5698
- hsa-miR-578
- hsa-miR-584-3p
- hsa-miR-605-3p
- hsa-miR-645
- hsa-miR-6499-3p
- hsa-miR-6501-5p
- hsa-miR-651-3p
- hsa-miR-665
- hsa-miR-670-5p
- hsa-miR-6722-3p
- hsa-miR-6738-3p
- hsa-miR-6746-5p
- hsa-miR-6771-5p
- hsa-miR-6783-5p
- hsa-miR-6808-5p
- hsa-miR-6814-5p
- hsa-miR-6817-5p
- hsa-miR-6849-3p
- hsa-miR-6858-3p
- hsa-miR-6871-3p
- hsa-miR-6876-5p
- hsa-miR-6884-5p
- hsa-miR-6893-5p
- hsa-miR-7108-5p
- hsa-miR-7157-5p
- hsa-miR-7160-5p
- hsa-miR-744-3p
- hsa-miR-7977
- hsa-miR-873-5p
- hsa-miR-891a-3p
- hsa-miR-940

microRNA set: monoacylglycerol biosynthetic process (GO:0006640)
